Phenotype: neuromast
Species: Danio rerio
Database: ZFIN single-gene phenotypes, by affected structure or process
Description: Volcano-shaped lateral line sensory organ located in characteristic positions within the skin epithelium and containing hair cells and their support elements. (Also see Anatomical Atlas entry for lateral line by T. Whitfield.)
Identifier: ZFA:0000243
Synonyms: lateral line neuromast; lateral line organ; neuromasts
Parent terms: is a anatomical entity; is a anatomical cluster; part of lateral line system
Child terms with annotated genes: mandibular lateral line neuromast (1); otic lateral line neuromast (2); infraorbital lateral line neuromast (1); opercular lateral line neuromast (3); middle lateral line neuromast (2); posterior lateral line neuromast (91); occipital lateral line neuromast (2); anterior lateral line neuromast (14); dorsal lateral line neuromast (2); anterior-posterior polarized neuromast (4); dorsal-ventral polarized neuromast (5); neuromast support cell (8); neuromast hair cell (80)
Aspect: zebrafish anatomy

Genes whose perturbation gives this phenotype (122):
- unm_te356b: (decreased size) unm_te356b<te356b/te356b> ZDB-PUB-970210-19
- kremen1 (kringle containing transmembrane protein 1): (has extra parts of type neuromast hair cell) WT + MO4-kremen1 ZDB-PUB-130816-2; (increased size) zf106Tg + MO4-kremen1 ZDB-PUB-130816-2; (has extra parts of type neuromast hair cell) zf106Tg + MO4-kremen1 ZDB-PUB-130816-2; 1 more
- dkk2 (dickkopf WNT signaling pathway inhibitor 2): (increased area) zf106Tg + MO2-dkk2 ZDB-PUB-130816-2; (has extra parts of type neuromast hair cell) zf106Tg + MO2-dkk2 ZDB-PUB-130816-2; (has extra parts of type neuromast hair cell) WT + MO2-dkk2 ZDB-PUB-130816-2; 1 more
- fosab (Fos proto-oncogene, AP-1 transcription factor subunit b): (fused with neuromast) WT + CRISPR1-fosab + CRISPR2-fosab ZDB-PUB-230904-62; (mislocalised) WT + CRISPR1-fosab + CRISPR2-fosab ZDB-PUB-230904-62; (fused with neuromast) WT + MO2-fosab ZDB-PUB-230904-62; 1 more
- rltgr (RAMP-like triterpene glycoside receptor): (decreased amount) AB/TU + MO1-rltgr ZDB-PUB-171019-6
- phf8 (PHD finger protein 8): (cell population proliferation decreased process quality) s356tTg + MO1-phf8 ZDB-PUB-201218-4
- gata4 (GATA binding protein 4): (decreased amount) WT + MO1-gata4 ZDB-PUB-121019-9
- ripor2 (RHO family interacting cell polarization regulator 2): (decreased amount) sqet4Et + MO1-ripor2 ZDB-PUB-140625-2; (decreased amount) sqet4Et + MO2-ripor2 ZDB-PUB-140625-2
- atp6ap1b (ATPase H+ transporting accessory protein 1b): (kinocilium decreased length) atp6ap1b<au82/au82> ZDB-PUB-150809-1; (decreased size) atp6ap1b<au82/au82> ZDB-PUB-150809-1; (kinocilium decreased length) WT + MO1-atp6ap1b ZDB-PUB-150809-1; 1 more
- lrp5 (low density lipoprotein receptor-related protein 5): (decreased size) s356tTg + MO5-lrp5 + MO6-lrp5 ZDB-PUB-170706-7
- unm_t30467: (decreased amount) unm_t30467<t30467> (TU) ZDB-PUB-060606-1
- ran (RAN, member RAS oncogene family): (decreased amount) ran<tju4/tju4> (TU) ZDB-PUB-190110-6
- etfa (electron transfer flavoprotein subunit alpha): (kinocilium absent) etfa<vu463/vu463> ZDB-PUB-130710-30; (kinocilium decreased length) etfa<vu463/vu463> ZDB-PUB-130710-30
- kif3b (kinesin family member 3B): (cilium absent) kif3b<jj203/jj203> ZDB-PUB-170901-13
- atp6v1f (ATPase H+ transporting V1 subunit F): (cell death increased occurrence) atp6v1f<hi1988Tg/hi1988Tg>; vo13Tg ZDB-PUB-210729-5; (cell death increased occurrence) atp6v1f<hi1988Tg/hi1988Tg> ZDB-PUB-210729-5; (has fewer parts of type neuromast hair cell) atp6v1f<hi1988Tg/hi1988Tg> ZDB-PUB-210729-5
- nrg1 (neuregulin 1): (increased amount) nrg1<nc27/nc27> ZDB-PUB-171222-9; (increased amount) nrg1<z26/z26> ZDB-PUB-161116-1; (increased amount) nrg1<z26/z26> ZDB-PUB-140513-325; 2 more
- unm_t30253: (decreased amount) unm_t30253<t30253> (TU) ZDB-PUB-060606-1
- canx (calnexin): (decreased amount) WT + MO1-canx + MO4-tp53 ZDB-PUB-130805-24; (decreased amount) WT + MO2-canx ZDB-PUB-130805-24; (decreased amount) WT + MO1-canx ZDB-PUB-130805-24
- col17a1b (collagen, type XVII, alpha 1b): (decreased amount) WT + MO1-col17a1b ZDB-PUB-100806-2
- mir15a-1 (microRNA 15a-1): (decreased amount) WT + MO1-mir15a-1 ZDB-PUB-090511-8
- unm_t30512: (decreased amount) unm_t30512<t30512> (TU) ZDB-PUB-060606-1
- lef1 (lymphoid enhancer binding factor 1): (has fewer parts of type neuromast hair cell) WT + MO3-lef1 ZDB-PUB-130816-2; (decreased distance neuromast) zf106Tg + MO3-lef1 + MO4-tp53 ZDB-PUB-130605-7
- chm (CHM Rab escort protein): (decreased amount) chm<ru848/ru848> ZDB-PUB-040216-2; (decreased amount) WT + MO1-chm ZDB-PUB-040216-2
- ackr3b (atypical chemokine receptor 3b): (decreased amount) ackr3b<sa16/sa16> ZDB-PUB-100504-26
- unm_t30515: (increased amount) unm_t30515<t30515> (TU) ZDB-PUB-060606-1
- unm_t30229: (increased amount) unm_t30229<t30229> (TU) ZDB-PUB-060606-1
- rtn4b (reticulon 4b): (displaced) s356tTg + MO2-rtn4b ZDB-PUB-140513-98
- ifnlr1 (interferon lambda receptor 1): (decreased amount) AB + MO3-ifnlr1 ZDB-PUB-180223-33; (decreased amount) s356tTg + MO3-ifnlr1 ZDB-PUB-180223-33; (cell population proliferation decreased occurrence) s356tTg + MO3-ifnlr1 ZDB-PUB-180223-33; 1 more
- slc44a4 (solute carrier family 44 member 4): (decreased amount) s356tTg + MO2-slc44a4 ZDB-PUB-161226-1; (decreased size) s356tTg + MO2-slc44a4 ZDB-PUB-161226-1; (decreased size) s356tTg + MO1-slc44a4 ZDB-PUB-161226-1; 1 more
- thoc1 (THO complex 1): (decreased amount) s356tTg + CRISPR1-thoc1 ZDB-PUB-200811-9; (decreased amount) zf106Tg + CRISPR1-thoc1 ZDB-PUB-200811-9; (has fewer parts of type neuromast hair cell) s356tTg + MO1-thoc1 ZDB-PUB-200811-9; 1 more
- unm_t30254: (absent) unm_t30254<t30254> (TU) ZDB-PUB-060606-1
- lhfpl5b (LHFPL tetraspan subfamily member 5b): (has fewer parts of type neuromast hair cell) lhfpl5b<vo35/vo35> ZDB-PUB-200207-5
- glulb (glutamate-ammonia ligase (glutamine synthase) b): (hair cell decreased amount) s356tTg + MO2-glulb (AB) ZDB-PUB-241114-2; (hair cell decreased amount) s356tTg + CRISPR1-glulb (AB) ZDB-PUB-241114-2; (decreased distribution) sqet10Et + MO2-glulb (AB) ZDB-PUB-241114-2; 4 more
- cldn3c (claudin 3c): (decreased distribution) AB + MO4-cldn3c ZDB-PUB-210529-6
- unm_t30431: (increased amount) unm_t30431<t30431> (TU) ZDB-PUB-060606-1
- trappc14 (trafficking protein particle complex subunit 14): (cilium morphology) WT + MO1-trappc14 ZDB-PUB-190902-4
- prox1a (prospero homeobox 1a): (somatic stem cell immature) s356tTg + MO1-prox1a ZDB-PUB-091215-19
- neurog1 (neurogenin 1): (mislocalised) sqet20Et + MO4-neurog1 ZDB-PUB-070504-5
- unm_to15d: (decreased size) unm_to15d<to15d/to15d> ZDB-PUB-970210-19; (has fewer parts of type neuromast hair cell) unm_to15d<to15d/to15d> ZDB-PUB-970210-19
- msrb3 (methionine sulfoxide reductase B3): (decreased amount) s356tTg + MO1-msrb3 ZDB-PUB-151028-7; (decreased amount) s356tTg + MO2-msrb3 ZDB-PUB-151028-7; (kinocilium decreased length) AB + MO1-msrb3 ZDB-PUB-151028-7; 1 more
- cib2 (calcium and integrin binding family member 2): (absent) WT + MO1-cib2 ZDB-PUB-121010-37; (action potential) WT + MO1-cib2 ZDB-PUB-121010-37; (non-functional) WT + MO1-cib2 ZDB-PUB-121010-37; 1 more
- setb (SET nuclear proto-oncogene b): (decreased amount) WT + MO2-setb ZDB-PUB-161025-42; (decreased amount) WT + MO3-setb ZDB-PUB-161025-42; (decreased amount) WT + CRISPR1-setb ZDB-PUB-161025-42
- sulf1 (sulfatase 1): (decreased size) WT + MO2-sulf1 ZDB-PUB-130422-14; (decreased amount) zf106Tg + MO2-sulf1 ZDB-PUB-130422-14; (dispersed) zf106Tg + MO2-sulf1 ZDB-PUB-130422-14
- fgf3 (fibroblast growth factor 3): (cell population proliferation increased occurrence) fgf3<t26212/t26212> ZDB-PUB-190127-6; (decreased amount) fgf3<t26212/t26212> ZDB-PUB-190127-6; (increased amount) fgf3<t26212/t26212> ZDB-PUB-190127-6; 2 more
- unm_t30432: (increased amount) unm_t30432<t30432> (TU) ZDB-PUB-060606-1
- unm_t30518: (absent) unm_t30518<t30518> (TU) ZDB-PUB-060606-1
- npc1 (Niemann-Pick disease, type C1): (lysosome increased amount) npc1<hg37/hg37> ZDB-PUB-180824-1; (cholesterol increased amount) npc1<hg37/hg37> ZDB-PUB-180824-1
- stx4 (syntaxin 4): (detection of mechanical stimulus disrupted) AB/TU + MO1-stx4 ZDB-PUB-221115-8; (detection of mechanical stimulus disrupted) AB/TU + MO2-stx4 ZDB-PUB-221115-8
- erbb3b (erb-b2 receptor tyrosine kinase 3b): (quality) erbb3b<t5419> ZDB-PUB-060503-2; (quality) erbb3b<tc288d> ZDB-PUB-060503-2; (increased amount) erbb3b<hg115/hg115> ZDB-PUB-200403-198
- ids (iduronate 2-sulfatase): (increased amount) WT + MO1-ids ZDB-PUB-190223-15
- atoh1a (atonal bHLH transcription factor 1a): (lacks all parts of type neuromast hair cell) sqet20Et; sqet4Et + CRISPR2-atoh1a + CRISPR3-atoh1a ZDB-PUB-190907-3; (absent) AB + MO4-atoh1a ZDB-PUB-061227-44
- ext2 (exostosin glycosyltransferase 2): (decreased distance neuromast) ext2<to79c/to79c>; zf106Tg ZDB-PUB-160713-12
- unm_t30466: (decreased amount) unm_t30466<t30466> (TU) ZDB-PUB-060606-1
- rog: (quality) rog<t823> ZDB-PUB-060503-2
- chd7 (chromodomain helicase DNA binding protein 7): (decreased amount) TU + MO8-chd7 ZDB-PUB-160716-5; (absent) TU + MO8-chd7 ZDB-PUB-160716-5
- unm_t30255: (decreased amount) unm_t30255<t30255> (TU) ZDB-PUB-060606-1
- ift70 (intraflagellar transport 70): (cilium absent) ift70<m477/m477> ZDB-PUB-120323-3
- hoxa13b (homeobox A13b): (absent) WT + MO1-hoxa13b ZDB-PUB-090227-5
- stat3 (signal transducer and activator of transcription 3 (acute-phase response factor)): (has fewer parts of type hair cell) WT + MO1-stat3 ZDB-PUB-120807-33; (decreased amount) stat3<stl27/stl27> ZDB-PUB-170222-3
- unm_t30468: (absent) unm_t30468<t30468> (TU) ZDB-PUB-060606-1
- ift74 (intraflagellar transport 74): (cilium decreased distribution) ift74<ouc2031/ouc2031> ZDB-PUB-210911-10; (cilium decreased length) ift74<ouc2031/ouc2031> ZDB-PUB-210911-10
- slc4a2b (solute carrier family 4 member 2b): (neuromast hair cell decreased amount) slc4a2b<zf4069/zf4069>; s356tTg (AB) ZDB-PUB-201015-8; (neuromast hair cell decreased amount) s356tTg + MO3-slc4a2b (AB) ZDB-PUB-201015-8
- bace1 (beta-secretase 1): (increased amount) bace1<mde291/mde291>; zf15Tg ZDB-PUB-130226-1
- hoxa13a (homeobox A13a): (absent) WT + MO1-hoxa13a ZDB-PUB-090227-5
- mir18a (microRNA 18a): (decreased amount) WT + MO1-mir18a ZDB-PUB-090511-8
- gnb1a (G protein subunit beta 1a): (decreased amount) zf106Tg + MO2-gnb1a + MO4-tp53 ZDB-PUB-131204-3
- calr3a (calreticulin 3a): (decreased amount) WT + MO3-calr3a ZDB-PUB-130805-24; (decreased amount) WT + MO2-calr3a ZDB-PUB-130805-24
- socs3a (suppressor of cytokine signaling 3a): (has fewer parts of type hair cell) WT + MO3-socs3a ZDB-PUB-120807-33; (has fewer parts of type hair cell) WT + MO4-socs3a ZDB-PUB-120807-33
- nsfb (N-ethylmaleimide-sensitive factor b): (decreased amount) nsfb<hi2869Tg/hi2869Tg> ZDB-PUB-111122-3
- rbm24a (RNA binding motif protein 24a): (hair cell decreased amount) rbm24a<sdu28/sdu28>; s356tTg ZDB-PUB-201011-7
- heatr1 (HEAT repeat containing 1): (decreased amount) heatr1<y75/y75> ZDB-PUB-110218-3
- shtn3 (shootin 3): (decreased amount) shtn3<ni102/ni102>; nksaigff213aGt; nkuasgfp1aTg ZDB-PUB-190823-4
- get1 (guided entry of tail-anchored proteins factor 1): (decreased amount) get1<hi1482Tg/hi1482Tg> ZDB-PUB-160728-13; (decreased distribution) get1<hi1482Tg/hi1482Tg> ZDB-PUB-160728-13
- sox10 (SRY-box transcription factor 10): (quality) sox10<t3/t3> ZDB-PUB-060503-2; (quality) sox10<tw11/tw11> ZDB-PUB-060503-2
- tmie (transmembrane inner ear): (physical object quality) WT + MO3-tmie ZDB-PUB-091204-26; (physical object quality) tmie<ru1000/ru1000> ZDB-PUB-091204-26
- pcsk5a (proprotein convertase subtilisin/kexin type 5a): (decreased amount) WT + MO2-pcsk5a ZDB-PUB-101011-29; (decreased amount) WT + MO1-pcsk5a + MO4-tp53 ZDB-PUB-101011-29; (decreased amount) WT + MO1-pcsk5a ZDB-PUB-101011-29
- irf7 (interferon regulatory factor 7): (decreased amount) s356tTg + MO2-irf7 (AB) ZDB-PUB-211116-37; (decreased distribution) s356tTg + MO2-irf7 (AB) ZDB-PUB-211116-37
- unm_tw3a: (decreased size) unm_tw3a<tw3a/tw3a> ZDB-PUB-970210-19
- cgnb (cingulin b): (cell population proliferation decreased occurrence) s356tTg + MO1-cgnb ZDB-PUB-220524-5; (hair cell decreased amount) s356tTg + MO1-cgnb ZDB-PUB-220524-5
- ift38 (intraflagellar transport 38): (cilium absent) cluap1<hi3959aTg/hi3959aTg> (AB/TU) ZDB-PUB-111129-9
- otofb (otoferlin b): (absent) otofb<sa16297/sa16297> (AB) ZDB-PUB-210513-8; (endocytosis decreased process quality) otofb<sa16297/sa16297> (AB) ZDB-PUB-210513-8; (decreased amount) otofb<sa16297/sa16297> (AB) ZDB-PUB-210513-8; 1 more
- smpx (small muscle protein X-linked): (incomplete structure) zf106Tg + CRISPR5-smpx + CRISPR6-smpx + CRISPR7-smpx ZDB-PUB-240404-17; (has fewer parts of type neuromast hair cell) zf106Tg + CRISPR5-smpx + CRISPR6-smpx + CRISPR7-smpx ZDB-PUB-240404-17; (has fewer parts of type neuromast hair cell) WT + MO1-smpx ZDB-PUB-240404-17; 1 more
- npc2.1 (NPC intracellular cholesterol transporter 2, tandem duplicate 1): (lysosome increased amount) npc2.1<y536/y536> (EKW) ZDB-PUB-210317-6
- foxi3a (forkhead box I3a): (ionocyte decreased amount) foxi3a<psi68>; um13Tg ZDB-PUB-210421-6
- cxcl12a (C-X-C motif chemokine ligand 12a): (decreased amount) cxcl12a<t30516> (TU) ZDB-PUB-060606-1
- unm_t30514: (increased amount) unm_t30514<t30514> (TU) ZDB-PUB-060606-1
- neurod1 (neuronal differentiation 1): (shape) WT + MO1-neurod1 ZDB-PUB-060517-7
- unm_t30365: (absent) unm_t30365<t30365> (TU) ZDB-PUB-060606-1
- dre-mir-183 (microRNA 183): (absent) AB + MO1-dre-mir-183 ZDB-PUB-171208-3
- unm_tc234e: (decreased size) unm_tc234e<tc234e/tc234e> ZDB-PUB-970210-19; (has fewer parts of type neuromast hair cell) unm_tc234e<tc234e/tc234e> ZDB-PUB-970210-19
- cd248b (CD248 molecule, endosialin b): (decreased amount) AB + MO1-cd248b ZDB-PUB-190828-7
- atp6v1h (ATPase H+ transporting V1 subunit H): (cell death increased occurrence) atp6v1h<hi923Tg/hi923Tg> ZDB-PUB-210729-5
- shtn1 (shootin 1): (decreased amount) shtn1<ni101/ni101>; nksaigff213aGt; nkuasgfp1aTg ZDB-PUB-190823-4
- plecb (plectin b): (ribbon synapse decreased amount) nl1Tg + MO1-plecb ZDB-PUB-230703-27
- esr2a (estrogen receptor 2a): (decreased amount) WT + MO1-esr2a ZDB-PUB-090319-13; (absent) WT + MO1-esr2a ZDB-PUB-090319-13; (decreased amount) WT + MO1-esr2a + MO4-tp53 ZDB-PUB-090319-13; 1 more
- rspo3 (R-spondin 3): (increased distance neuromast) zf106Tg + MO3-rspo3 + MO4-tp53 ZDB-PUB-130605-7
- rer1 (retention in endoplasmic reticulum sorting receptor 1): (decreased amount) AB + MO2-rer1 ZDB-PUB-130403-6
- pikfyve (phosphoinositide kinase, FYVE finger containing): (vacuolated) pikfyve<cq92/cq92> (AB) ZDB-PUB-210429-6
- unm_t30517: (decreased amount) unm_t30517<t30517> (TU) ZDB-PUB-060606-1
- ift122 (intraflagellar transport 122 homolog (Chlamydomonas)): (kinocilium disorganized) ift122<jj263/jj263> ZDB-PUB-160930-6
- emx2 (empty spiracles homeobox 2): (stereocilium bundle bilateral symmetry) emx2<idc5/idc5> ZDB-PUB-170308-6; (stereocilium bundle unidirectional) emx2<idc5/idc5> ZDB-PUB-170308-6
- trrap (transformation/transcription domain-associated protein): (decreased size) trrap<zf3166/+> ZDB-PUB-190625-8; (decreased size) AB + MO2-trrap ZDB-PUB-190625-8; (decreased amount) AB + MO2-trrap ZDB-PUB-190625-8; 1 more
- tomt (transmembrane O-methyltransferase): (has fewer parts of type neuromast hair cell) tomt<tk256c/tk256c> ZDB-PUB-170524-6
- erbb2 (erb-b2 receptor tyrosine kinase 2): (increased amount) erbb2<nksagff202aTg/nksagff202aTg>; bc3Tg; nkuasgfp1aTg ZDB-PUB-150603-1
- unm_tl43f: (has fewer parts of type neuromast hair cell) unm_tl43f<tl43f/tl43f> ZDB-PUB-970210-19
- ocrl (OCRL inositol polyphosphate-5-phosphatase): (immature) ocrl<umc5Tg/umc5Tg> ZDB-PUB-120111-34
- kics2 (KICSTOR subunit 2): (cilium increased length) AB/EKW + MO1-kics2 ZDB-PUB-250119-2
- trnt1 (tRNA nucleotidyl transferase, CCA-adding, 1): (decreased amount) trnt1<hg39/hg39> ZDB-PUB-180305-2; (decreased amount) trnt1<hg38/hg38> ZDB-PUB-180305-2
- apc (APC regulator of WNT signaling pathway): (has extra parts of type neuromast hair cell) apc<hu745/hu745> ZDB-PUB-130816-2; (mitotic cell cycle increased rate) apc<hu745/hu745> ZDB-PUB-130816-2
- aldh1l1 (aldehyde dehydrogenase 1 family, member L1): (displaced) WT + MO2-aldh1l1 ZDB-PUB-140513-121
- rtn4a (reticulon 4a): (displaced) s356tTg + MO9-rtn4a ZDB-PUB-140513-98
- lmln (leishmanolysin like peptidase): (decreased amount) WT + MO1-lmln ZDB-PUB-130309-2; (decreased amount) WT + MO2-lmln ZDB-PUB-130309-2
- yug: (has fewer parts of type neuromast hair cell) yug<tc1/tc1> ZDB-PUB-970210-19; (decreased size) yug<tc1/tc1> ZDB-PUB-970210-19
- fgf10a (fibroblast growth factor 10a): (decreased size) fgf10a<tbvbo/tbvbo> ZDB-PUB-180821-3
- top2b (DNA topoisomerase II beta): (decreased size) s356tTg + MO3-top2b ZDB-PUB-190615-9; (decreased amount) s356tTg + MO3-top2b ZDB-PUB-190615-9; (decreased amount) s356tTg + MO2-top2b ZDB-PUB-190615-9; 1 more
- abcb6a (ATP binding cassette subfamily B member 6 (LAN blood group) a): (neuromast hair cell decreased amount) s356tTg + MO8-abcb6a (AB) ZDB-PUB-241119-14; (neuromast hair cell decreased amount) s356tTg + MO7-abcb6a (AB) ZDB-PUB-241119-14
- fig4a (FIG4 phosphoinositide 5-phosphatase a): (vacuolated) fig4a<cq35/cq35> (AB) ZDB-PUB-210429-6
- nsfa (N-ethylmaleimide-sensitive factor a): (ribbon synapse decreased amount) nsfa<st53/st53> ZDB-PUB-230408-44
- cdh4 (cadherin 4, type 1, R-cadherin (retinal)): (decreased amount) WT + MO1-cdh4 ZDB-PUB-070212-33
- pleca (plectin a): (ribbon synapse decreased amount) nl1Tg + MO1-pleca ZDB-PUB-230703-27
- unm_t30228: (increased amount) unm_t30228<t30228> (TU) ZDB-PUB-060606-1
- insm1a (INSM transcriptional repressor 1a): (hair cell decreased amount) s356tTg + MO4-tp53 + MO5-insm1a ZDB-PUB-170822-6; (spatial pattern) zf106Tg + MO4-tp53 + MO5-insm1a ZDB-PUB-170822-6

Further genes annotated to more specific terms (107):
cdh2, itchb, unm_t30443, ehd3, gpc4, wnt11, atp2b1a, arl13b, ndrg2, notch1a, tnfrsf19, actr10, dync1h1, ap1b1, rgs18, gcm2, atp1b2b, anos1a, fgfr1a, wnk1b, clrn1, snrnp48, tmc2b, ift54, taf5,
eya1, loxhd1b, eya4, slc26a2, kif15, sec61a1a, itga8, cog4, lman2la, casr, vangl2, dctn2, grhl1, tgfb1a, ngfrb, synj1, ak2, hdac1, cd9b, gria2a, snrnp25, tcf15, etf1b, cobl, pcdh15a,
rps20, eif4a1a, myo6b, lpar2b, smad5, gpr156, prps1a, s1pr2, hdac3, abhd12, yap1, cacna1da, f11r.1, dync2h1, greb1l, cdh23, rpa1, pacsin1b, myo7aa, unm_t30170, kars1, trmu, mcm7, dmxl2, wnt5b,
ift88, mib1, prnprs3, epcam, ift46, tmem132e, ctbp2l, dcdc2b, ptpn11a, unm_t30136, cav1, rtn4rl2a, atp6v0d1, hmx2, eif3ha, klf17, itgb1b, wdr35, hmx3a, ildr1b, grna, slc4a1b, adarb1a, dusp14, pi4kb,
cxcr4b, scrib, edn1, slc12a5b, slc17a8, ntn1a, ntrk2b
